# FOXD4L3 (forkhead box D4 like 3)

Organism: Homo sapiens
Source: ChEA3 tissue library, hematopoietic
Content: genes co-expressed with the factor in samples of this tissue

Co-expressed genes (300):
CCL24 RP5-1077B9.5 HLA-DRB6 FAM47C FABP5P7 USP17L17 SPATA31A1 SPATA31A3 CYP27A1 FAM90A13 REXO1L6P USP17L11 CBR3 USP17L10 LAMP3 OR4F4 USP17L9P MBD3L5 TMSB4XP6 KRTAP3-3 SYCN ACP5 USP17L2 OR5L2 CCL22
RP11-152F13.10 IDO1 PRAMEF4 RP11-578F21.4 NPIPB5 USP17L14P MUC5B TSPY9 IFNA10 OR2T2 HLA-DRB7 MSC RP11-144A16.3 OR2J1 OPN1LW RP11-1236K1.8 TRAF1 FAM90A4P HLA-DQA2 IL4I1 USP17L4 FABP5 MUC2 PLA2G7 RP11-261C10.8
SLC7A11 CCR7 TYROBP NPIPB3 COXFA4L3 CFTRP2 PRR21 FAM106C RBMY1A1 IGFN1 EBI3 NCF1C MMP7 FAM90A9 TXN LAD1 UGT1A9 PRAMEF11 TNFRSF18 PPIAL4F NCF1B GKN3P AC069368.3 KRTAP5-1 XXBAC-BPG246D15.9
RP11-274B21.2 RP11-351I21.6 NCF1 CXorf51B RAMP1 CFTRP3 CD274 CTAGE14P CYP1B1 IFNA4 LGALS16 MMP12 TMSB4XP4 CLEC4F LSP1 LPA USP17L20 RP11-668G10.2 ABHD12 AL513122.2 TSPY3 SERPINB7 MUC5AC CTSH OR4F7P
CRLF2 CFB FAM131C RBMY1E USP17L18 CSF2RA CTD-2313N18.8 CCL19 IL23A RP11-49K24.9 SPATA31A6 TAP1 OR4F21 OR8H3 UBD RP11-231C14.4 HLA-H USP17L16P CAMK1G FAM90A16 POM121L10P TSPY4 ACTL8 ANXA6 SRRM5
DTX2 OR8G2P SQSTM1 AF165138.7 DEFB106B SYNGR2 ZBED2 FAM157A HNRNPCL2 SLC3A2 OR2T29 PRR20C OR4F2P HTATIP2 CTD-2014B16.2 RP11-566K11.2 REXO1L8P CTB-56J15.1 LGALS3 RP11-848G14.5 CD83 KRTAP10-10 TREM2 NBPF19 POU3F3
PRR20A PRR20B PRR20D PRR20E OR4F8P AC013264.1 RPS17 TNFRSF4 POR CDC37 IKBKGP1 RP4-576H24.4 HLA-DRB3 CHMP4BP1 KRTAP19-6 CD80 HLA-G RP11-206L10.2 IFI30 GOLGA6D OR2F2 SMTNL2 INSM1 RBMY1J HMGN1P3
ADAM19 CLPTM1 BID GSN RASAL1 GBP1 RANBP2 BIRC3 PSAT1P3 TUBB8P11 AHRR CR1 OR7E16P ATP5F1EP2 PODXL2 USP17L24 USP17L25 USP17L26 CD86 STAT1 CTAGE6 RP1-130H16.18 TBC1D3P3 OR8B3 AL162426.1
CXCL13 GPR68 SLAMF7 SH3KBP1 HMG20B RP11-823P9.3 GOLGA6L2 SPDYE2B HPD KYNU OR4F3 NMB GOLGA8UP NAPSB TRADD USP17L1 SDC2 RP11-707O23.5 GOLGA8Q CXCL5 NUTM2B RP11-466H18.1 EPOP RP11-162O14.1 RP11-162O14.2
CAVIN3 ADGRB1 KRTAP10-12 CD40 VMO1 UQCRFS1P1 MYH2 FTH1P12 DUSP9 RASSF4 FAM90A10 TRIM48 C4A FTH1 RASL10B MUC12 OR6P1 HLA-DOB SPACA5B NUTM2D NPIPB11 TUBB4B SAMSN1 KDM6B SPDYE22P
POLR2A PRELID1 OR2A42 OR2T3 HLA-DQB1 AC006486.9 HOXD13 LPCAT1 OR5AU1 AC084290.2 H2BC14 FAM90A20 HLA-DRB1 NALF2 TRIOBP AK8 OR1E2 SRGAP2D RFTN1 OAZ1 RP11-483E23.2 TMSB4X CHLSN ADORA2A TRHR
GPC3 RPTOR IL36G NBPF14 CSTB PRDM13 DUX4L7 NEFMP1 GPX4 AC006335.6 OR9G9 GPR183 ETV3L FBXW5 PRKAR1A PILRA FAM106DP CCL1 RBMY1B SQOR SLC4A11 RP11-15E18.3 AC018755.18 NUTM2G MUC7
